Phenotype: Abnormal circulating threonine concentration
Species: Homo sapiens
Database: Human Phenotype Ontology gene annotations
Description: Any deviation from the normal concentration of threonine in the blood circulation.
Identifier: HP:0010900
Synonyms: Abnormal threonine level; Abnormality of threonine metabolism
Parent terms: is a Abnormal circulating aspartate family amino acid concentration
Child terms with annotated genes: Hyperthreoninemia (2)

Genes with this phenotype in their diseases (1):
- PNPO (pyridoxamine 5'-phosphate oxidase): Pyridoxamine-5-phosphate deficiency-developmental and epileptic encephalopathy (ORPHA:79096, occasional)

Further genes annotated to more specific terms (2):
- GUCY2D (guanylate cyclase 2D, retinal)
- SLC25A13 (solute carrier family 25 member 13)
